# PMC2992472__F4

Organism: Homo sapiens
Source: Harmonizome dataset PFOCR Pathway Figure Associations 2024
Set type: pathway
Association: protein-pathway associations extracted from figures in published literature
Measurement: association by literature curation

The regulatory network of apoptosis in BCL11B and its related genes (Pathway Figure Optical Character Recognition, )

Genes (7):
BAX, BCL11B, BCL2L1, CREBBP, FADD, SPP1, TNFSF10

Study: PMC2992472
Link: https://pfocr.wikipathways.org/figures/PMC2992472__F4.html
